GO term: dorsal spinal cord development
Species: Rattus norvegicus
Database: Gene Ontology annotations
Description: The process whose specific outcome is the progression of the dorsal region of the spinal cord over time, from its formation to the mature structure. The dorsal region of the mature spinal cord contains neurons that process and relay sensory input.
Identifier: GO:0021516
Parent terms: is a animal gross anatomical part developmental process; part of spinal cord development
Child terms with annotated genes: spinal cord association neuron differentiation (14)
Aspect: biological process
Evidence codes: IEA electronic annotation; ISO sequence orthology

Genes annotated directly (3):
- Draxin (dorsal inhibitory axon guidance protein): involved in, IEA; ISO
- Daam2 (dishevelled associated activator of morphogenesis 2): involved in, ISO
- Gdnf (glial cell derived neurotrophic factor): involved in, ISO

Genes annotated directly: acts upstream of or within, ISO (5):
- Drgx (dorsal root ganglia homeobox)
- Hoxb8 (homeo box B8)
- Pbx3 (PBX homeobox 3)
- Rfx4 (regulatory factor X4)
- Uncx (UNC homeobox)

Further genes annotated to more specific terms (14):
Mdga1, Gsx1, Gsx2, Lhx1, Lhx3, Wnt1, Wnt3a, Ascl1, Lmo4, Lhx5, Pax3, Gdf7, Tal1, Pax7
